Disease: short bowel syndrome
Species: Homo sapiens
Database: Rat Genome Database disease ontology annotations
Description: An intestinal disease that is characterized by a reduced ability to absorb nutrients due to the physical loss or the loss of function of a portion of the small and/or large intestine.
Identifier: DOID:10605
Synonyms: CLMP-RELATED CONDITION; congenital short bowel syndrome; congenital short bowel syndrome 1; CONGENITAL SHORT BOWEL SYNDROME, AUTOSOMAL RECESSIVE; CSBS; short gut syndrome
Parent terms: is a intestinal disease; is a Postoperative Complications; is a Malabsorption Syndromes
Evidence codes: IAGP association of genotype and phenotype; ISO sequence orthology

Genes annotated directly (4):
- CLMP (CXADR like cell adhesion molecule): IAGP from ClinVar; IAGP from OMIM; IAGP from ClinVar PMID:25741868
- INSR (insulin receptor): treatment, ISO PMID:19847442
- LEP (leptin): ISO PMID:19730157
- LEPR (leptin receptor): ISO PMID:19730157
